CTD Gene-Chemical Interactions
Organism: Homo sapiens
Source: Harmonizome
Chemical-gene interactions curated from literature

## 1-(3',5'-dihydroxyphenoxy)-7-(2'',4'',6''-trihydroxyphenoxy)-2,4,9-trihydroxydibenzo-1,4,-dioxin
Genes: MMP1, MMP13, MMP3, NOS2, PTGS2

## L 744832
Genes: HRAS, KRAS, NRAS, SLC22A2

## Panax notoginseng extract
Genes: IL18, IL1B, MMP2, MMP9, NFKBIA, RELA

## Halcinonide
Genes: SLC22A2

## Loxapine
A dibenzoxazepine that has formula C18H18ClN3O. (Chemical Entities of Biological Interest Ontology, CHEBI_50841)
Genes: DRD1, DRD2, HTR1A, HTR2A, HTR2C

## Promazine
Genes: BCHE, SLC22A2

## enkephalin-Leu, Ala(2)-Arg(6)-
Genes: GSK3B

## estradiol dipropionate
A steroid ester that has formula C24H32O4. (Chemical Entities of Biological Interest Ontology, CHEBI_31560)
Genes: CTNNB1, ESR1, PGR, SLC26A1, SLC5A2

## Industrial Waste
Genes: IFNG, PGR

## SCH 351591
An aromatic amide resulting from the formal condensation of the carboxy group of 8-methoxy-2-(trifluoromethyl)quinoline-5-carboxylic acid with the primary amino group of 3,5-dichloropyridin-4-amine 1-oxide. It is a potent inhibitor of phosphodiesterase IV (PDE4). (Chemical Entities of Biological Interest Ontology, CHEBI_77774)
Genes: CXCL1

## Ethoxzolamide
1,3-Benzothiazole substituted a sulfonamide and an ethoxy group at positions 2 and 6, respectively. A carbonic anhydrase inhibitor, it has been used in the treatment of glaucoma, and as a diuretic. (Chemical Entities of Biological Interest Ontology, CHEBI_101096)
Genes: CA1, CA2, CA3

## Salmonella Vaccines
Genes: IL1RN, TNF

## KJM 429
Genes: TRPV1

## MK 0591
Genes: C5, CXCL8

## betamethasone-17,21-dipropionate
Genes: GSTP1

## 2-(3-(4-ethoxybenzyl)-4-chlorophenyl)-6-hydroxymethyltetrahydro-2H-pyran-3,4,5-triol
Genes: SLC5A2

## Naphazoline
Genes: ADRA1A, ADRA1D, SLC22A2

## vinyl fluoride
Genes: CYP2E1, SRD5A1, SRD5A2

## Selenium Compounds
Genes: XPA

## BmK IT2 scorpion toxin
Genes: FOS

## Debrisoquin
Genes: CYP2D6

## Carteolol
A quinolone that has formula C16H24N2O3. (Chemical Entities of Biological Interest Ontology, CHEBI_3437)
Genes: ADRB1, ADRB2

## ceftibuten
Genes: SLC15A1, SLC22A6, SLC22A8

## ONO-NT 012
Genes: MPO, NOS2

## 2-methylnaphthalene
A methylnaphthalene carrying a methyl substituent at position 2. (Chemical Entities of Biological Interest Ontology, CHEBI_50720)
Genes: AHR, CYP1A2

## naratriptan
A heteroarylpiperidine that has formula C17H25N3O2S. (Chemical Entities of Biological Interest Ontology, CHEBI_7478)
Genes: HTR1B, HTR1D

## Antimony
Genes: ABCC1, AQP9, GCLC, IFNG, IL12A, IL12B

## 5-(2,4-dihydroxybenzylidene)-2-(phenylimino)-1,3-thiazolidin
Genes: CCNA2, CCNB1, CDC25C, H3-4, MAPK8

## 8-bromoguanosino-3',5'-cyclic monophosphorothioate
Genes: NOS2, PEPD, PRKG1, TNF

## Lasalocid
Genes: MAPT

